M059K CENTRAL NERVOUS SYSTEM
Homo sapiens, Enrichr library Cancer Cell Line Encyclopedia

Set type: genes highly expressed in a cancer cell line relative to other lines
Resource: https://portals.broadinstitute.org/ccle/home

Genes (96):
GLIS1, HHIP, LOC100506929, GABRA4, GRIA3, NGF, KRTAP4-8, FOXR2, CD36, PCDHB17P, MARCHF1, GRIK1-AS2, PCDHB12, PPME1, EPHA5, ANKRD30B, ACTG2, RP1, MAGEC3, SNORD114-3, PDE1C, LINC00317, HAPLN1, GABRA3, TLL1,
DNAH11, CDH8, POSTN, PLPPR4, CCDC81, NEXN-AS1, CTAGE1, FOXC2, FGF1, ADAMTSL1, CCDC85A, LOC645188, BDNF-AS, RGS7, AMPH, SPANXA2-OT1, OXTR, PGF, ZNF300P1, CPA3, PSG4, TRPC4, PSG2, LOC729420, PCDHB13,
PCDHB8, COX7B2, DIRC3, PCDHB7, FAM133A, NREP, VIT, GABRB1, SHC3, LOC100505491, PPP4R3C, LOC100506731, NKX2-5, RPS6KA2, VENTXP1, PLA2G5, FAM218A, ASB5, SC5D, MAGEA10, MAGEB2, RAB9BP1, KIRREL3, CARMN, ODAD2,
SGCD, CFAP58, GNAT3, RTL3, LOC100507165, MAGEB1, DMRTA2, C5orf46, CNN1, KCNMB1, MC5R, EDIL3, NEGR1, ANKS1B, ADAM21, FOXG1, PCDHB3, PCLO, LHX8, ACTC1, NPPB
